QDPR (Homo sapiens): relations recorded in curated interaction databases

QDPR interacts with ABAT (BioGRID) [PMID 26344197]; AGPAT1 (HPRD) [PMID 15174051]; ANKRD13A (BioGRID) [PMID 25416956, 32296183]; APOA1 (IntAct/BioGRID/HPRD) [PMID 15174051]; APOC1 (HPRD) [PMID 15174051]; APOC3 (HPRD) [PMID 15174051]; ARFIP1 (BioGRID) [PMID 26344197]; C18orf21 (BioGRID) [PMID 33961781]; C1QA (HPRD) [PMID 15174051]; C1QC (HPRD) [PMID 15174051]; CAND1 (IntAct/BioGRID) [PMID 21145461]; CASP8 (IntAct/BioGRID) [PMID 25640309]; CCNF (BioGRID) [PMID 33729478]; CDC34 (BioGRID) [PMID 29564676]; CLU (HPRD) [PMID 15174051]; CNMD (HPRD) [PMID 15174051]; COPS5 (IntAct/BioGRID) [PMID 21145461]; CP (HPRD) [PMID 15174051]; CTSL (HPRD) [PMID 15174051]; CUL1 (IntAct/BioGRID) [PMID 21145461]; CUL3 (IntAct/BioGRID) [PMID 21145461]; DDX39A (BioGRID) [PMID 32393512]; DNTT (HPRD) [PMID 15174051]; ELF5 (BioGRID) [PMID 33961781]; ENG (IntAct/BioGRID) [PMID 31540324].
QDPR interacts with FAM83C (HPRD) [PMID 15174051]; FGA (HPRD) [PMID 15174051]; FN1 (HPRD) [PMID 15174051]; FOXN3 (BioGRID) [PMID 33961781]; GART (BioGRID) [PMID 26344197]; GLO1 (BioGRID) [PMID 26344197]; HCN1 (BioGRID) [PMID 33961781]; HSD17B10 (BioGRID) [PMID 26344197]; HSD17B8 (BioGRID) [PMID 26344197]; HSPE1 (BioGRID) [PMID 26344197]; IGKC (HPRD) [PMID 15174051]; IGLL5 (BioGRID) [PMID 33961781]; IQCB1 (IntAct/BioGRID) [PMID 21565611]; KRAS (IntAct/BioGRID) [PMID 25640309]; KRT1 (HPRD) [PMID 15174051]; KRT16 (HPRD) [PMID 15174051]; KRT9 (HPRD) [PMID 15174051]; MACF1 (HPRD) [PMID 15174051]; MAPRE1 (BioGRID) [PMID 35271311]; MAPT (IntAct) [PMID 35063084]; MOCOS (HPRD) [PMID 15174051]; NCAM2 (BioGRID) [PMID 26344197]; NLRP1 (HPRD) [PMID 15174051]; OR2A4 (BioGRID) [PMID 33961781]; PAGR1 (BioGRID) [PMID 33961781].
QDPR interacts with PAH (BioGRID) [PMID 11461190]; PDCD6 (BioGRID) [PMID 26344197]; PDE4B (HPRD) [PMID 15174051]; PHF11 (BioGRID) [PMID 33961781]; PIGT (BioGRID) [PMID 33961781]; POLR3G (HPRD) [PMID 15174051]; PREP (BioGRID) [PMID 26344197]; PSMA4 (BioGRID) [PMID 35271311]; PTDSS1 (BioGRID) [PMID 33961781]; PTPN5 (HPRD) [PMID 15174051]; PUDP (BioGRID) [PMID 26344197]; RABEPK (HPRD) [PMID 15174051]; RAE1 (BioGRID) [PMID 26344197]; RXFP4 (IntAct/BioGRID) [PMID 28298427]; SAFB2 (HPRD) [PMID 15174051]; SERTAD3 (HPRD) [PMID 15174051]; SETX (HPRD) [PMID 15174051]; SOD1 (BioGRID) [PMID 26344197]; SOX2 (BioGRID) [PMID 34732716]; SPR (BioGRID) [PMID 26344197]; ST6GALNAC6 (BioGRID) [PMID 33961781]; TANGO2 (BioGRID) [PMID 26344197]; TNS3 (HPRD) [PMID 15174051]; TREH (HPRD) [PMID 15174051]; TRIM67 (BioGRID) [PMID 36215168].
QDPR interacts with TTR (HPRD) [PMID 15174051]; TXNDC2 (HPRD) [PMID 15174051]; UBE2U (BioGRID) [PMID 33961781]; ZBTB33 (HPRD) [PMID 15174051]; ZDHHC5 (IntAct) [PMID 31402609]; ZRANB1 (BioGRID) [PMID 35944360].